Organism: Macaca mulatta
Source: Gene Ontology annotations
Aspect: biological process
Evidence codes: IBA biological aspect of ancestor; IEA electronic annotation

Genes annotated directly (2):
- ARHGAP44 (Rho GTPase activating protein 44): involved in, IEA
- GRIPAP1 (GRIP1 associated protein 1): involved in, IBA

GO term: regulation of neurotransmitter receptor transport, endosome to postsynaptic membrane
Any process that modulates the frequency, rate or extent of the directed movement of neurotransmitter receptor from the postsynaptic endosome to the postsynaptic membrane in transport vesicles.
Identifier: GO:0099152
Parent terms: is a regulation of biological quality; is a regulation of protein localization to synapse; is a regulation of receptor localization to synapse; is a regulation of endosome to plasma membrane protein transport
Regulates: regulates neurotransmitter receptor transport, endosome to postsynaptic membrane
